# spheroids

Organism: Homo sapiens
Source: Harmonizome dataset GeneRIF Biological Term Annotations
Set type: biological term
Association: gene-biological term associations from literature-supported statements describing functions of genes
Measurement: association by literature curation

Genes (28):
CDH1, EPB41L3, BCAR1, CSF2, TP53, TNF, ABCB1, ESR1, PARP1, PRPH, MMP9, HSPA1A, MLH1, EGFR, NFKB1, PLAUR, GJA1, EZR, H2AX, PMS2, VCAN, PTGS2, CSF1R, NOTCH1, CRABP2,
WNT1, DIAPH3, ROCK1
